# Foxc2 (forkhead box C2)

Organism: Mus musculus
Source: RegNetwork

Targets (5):
Dll4, Myod1, Nrp1, Shh, Vegfa
